microtubule polymerization
Homo sapiens, Harmonizome dataset GO Biological Process Annotations 2023

The addition of tubulin heterodimers to one or both ends of a microtubule. (Gene Ontology, GO_0046785)

Link: http://amigo.geneontology.org/amigo/term/GO_0046785
Set type: biological process
Association: gene-biological process associations from curated gene annotations
Measurement: association by literature curation

Genes (35):
AKAP9 CCDC57 CKAP5 CLASP1 CLASP2 CPAP CSNK1D FGF13 GOLGA2 HAUS2 HDGFL3 MAP4 MAP7D3 MAPT NDE1 NDEL1 NEDD1 PIN1 RANBP9 SLAIN1 SLAIN2 SSNA1 TPPP TPPP2 TPPP3
TPX2 TRPV4 TUBG1 TUBG2 TUBGCP2 TUBGCP3 TUBGCP4 TUBGCP5 TUBGCP6 ZNF207
